hsa-miR-1296-5p
Homo sapiens, Harmonizome dataset MiRTarBase microRNA Targets

Link: http://mirtarbase.mbc.nctu.edu.tw/php/detail.php?mirtid=MIRT000473
Set type: microRNA
Association: target gene-microRNA associations from low-throughput or high-throughput microRNA targeting studies
Measurement: association by data aggregation

Genes (88):
- AAAS (aladin WD repeat nucleoporin)
- ADCY3 (adenylate cyclase 3)
- AGAP4 (ArfGAP with GTPase domain, ankyrin repeat and PH domain 4)
- AKT2 (AKT serine/threonine kinase 2)
- BCL2L2 (BCL2 like 2)
- BMS1 (BMS1 ribosome biogenesis factor)
- BRAP (BRCA1 associated protein)
- BRD7 (bromodomain containing 7)
- C20orf96 (chromosome 20 open reading frame 96)
- C9orf78 (chromosome 9 open reading frame 78)
- CAND1 (cullin associated and neddylation dissociated 1)
- CAPRIN1 (cell cycle associated protein 1)
- CECR2 (CECR2 histone acetyl-lysine reader)
- CHD3 (chromodomain helicase DNA binding protein 3)
- CHD8 (chromodomain helicase DNA binding protein 8)
- CNOT12 (CCR4-NOT transcription complex subunit 12)
- COPG1 (coat protein complex I subunit gamma 1)
- CRTAP (cartilage associated protein)
- CRYZ (crystallin zeta)
- CTSA (cathepsin A)
- DAP3 (death associated protein 3)
- DCTN1 (dynactin subunit 1)
- DHTKD1 (dehydrogenase E1 and transketolase domain containing 1)
- DLX2 (distal-less homeobox 2)
- DPP3 (dipeptidyl peptidase 3)
- FIRRM (FIGNL1 interacting regulator of recombination and mitosis)
- FUS (FUS DNA/RNA binding protein)
- GANAB (glucosidase II alpha subunit)
- GOLGA5 (golgin A5)
- GPI (glucose-6-phosphate isomerase)
- GTF3C1 (general transcription factor IIIC subunit 1)
- HCFC1 (host cell factor C1)
- HK1 (hexokinase 1)
- HNRNPA1 (heterogeneous nuclear ribonucleoprotein A1)
- HNRNPA2B1 (heterogeneous nuclear ribonucleoprotein A2/B1)
- HOXA3 (homeobox A3)
- HSPA1B (heat shock protein family A (Hsp70) member 1B)
- HYOU1 (hypoxia up-regulated 1)
- IFNGR2 (interferon gamma receptor 2)
- ILF3 (interleukin enhancer binding factor 3)
- IPO5 (importin 5)
- KPNB1 (karyopherin subunit beta 1)
- LIFR (LIF receptor subunit alpha)
- MCM2 (minichromosome maintenance complex component 2)
- MED29 (mediator complex subunit 29)
- MKI67 (marker of proliferation Ki-67)
- MPRIP (myosin phosphatase Rho interacting protein)
- MTUS1 (microtubule associated scaffold protein 1)
- MYH9 (myosin heavy chain 9)
- NDUFS5 (NADH:ubiquinone oxidoreductase subunit S5)
- NEDD4L (NEDD4 like E3 ubiquitin protein ligase)
- NTN1 (netrin 1)
- NUDT21 (nudix hydrolase 21)
- OVCH2 (ovochymase 2)
- PAF1 (PAF1 component of Paf1/RNA polymerase II complex)
- PCBP1 (poly(rC) binding protein 1)
- PNP (purine nucleoside phosphorylase)
- POLR2F (RNA polymerase II, I and III subunit F)
- PPP6R1 (protein phosphatase 6 regulatory subunit 1)
- PRKAR1A (protein kinase cAMP-dependent type I regulatory subunit alpha)
- PTP4A2 (protein tyrosine phosphatase 4A2)
- RNF20 (ring finger protein 20)
- RNPS1 (RNA binding protein with serine rich domain 1)
- RPL3 (ribosomal protein L3)
- RPS10 (ribosomal protein S10)
- RPS16 (ribosomal protein S16)
- RPS6KA3 (ribosomal protein S6 kinase A3)
- RPS6KB2 (ribosomal protein S6 kinase B2)
- RPS9 (ribosomal protein S9)
- RRP1B (ribosomal RNA processing 1B)
- RTKN (rhotekin)
- SHISA5 (shisa family member 5)
- SIGMAR1 (sigma receptor chaperone 1)
- SMU1 (SMU1 DNA replication regulator and spliceosomal factor)
- TAF1D (TATA-box binding protein associated factor, RNA polymerase I subunit D)
- TBC1D25 (TBC1 domain family member 25)
- TIMM13 (translocase of inner mitochondrial membrane 13)
- TMPO (thymopoietin)
- TNFAIP1 (TNF alpha induced protein 1)
- TTYH3 (tweety family member 3)
- UQCRC1 (ubiquinol-cytochrome c reductase core protein 1)
- UST (uronyl 2-sulfotransferase)
- VCP (valosin containing protein)
- WIZ (WIZ zinc finger)
- YBX1 (Y-box binding protein 1)
- YKT6 (YKT6 vesicular SNARE protein)
- ZNF549 (zinc finger protein 549)
- ZNF792 (zinc finger protein 792)
